Organism: Homo sapiens
Source: Enrichr library Rummagene signatures
Set type: gene sets mined from supplementary tables of open-access papers
Resource: https://rummagene.com/

Labelled up (207):
LIPG, SLC16A3, H2AX, CLDN7, STEAP1B, MAGEA6, PHLDA2, BIRC5, SNRPD1, HMGB2, ZWINT, PLXNC1, RARRES1, NOP56, GPRC5A, MDK, COL5A2, MMP11, TRIM31, FCER1G, MAGEA8, CDH17, IGF2BP3, SFRP4, PCLAF,
TOP2A, HOXC6, CEACAM1, MAGEA2B, CKS2, IGFBP3, CEP55, KRT7, PLAU, MMP9, SPP1, CCNB2, COL18A1, SMC4, MAD1L1, MFAP2, IFITM1, BUB1B, LPGAT1, GINS1, CENPF, CLTA, THBS4, STEAP1, MCM5,
IFITM3, SULF1, CXCL3, ANXA1, MCM3, INHBA, FSTL1, S100A10, CXCL9, SLC52A1, EPAS1, LUM, TYMS, SLC39A8, SQLE, DTL, CDC25B, SOX9, GBP2, CEACAM6, PLSCR1, MAGEA11, GCH1, FBN1, CXCL2,
LOX, MEST, RAB31, NEK2, COL4A1, ECT2, FOXM1, TM4SF1, PSG1, MAGEA3, BGN, GBP1, COL1A1, MCAM, COL4A2, CDC20, BAMBI, CLDN4, EPCAM, HMGB3, PCNA, GBP3, CD14, SERPING1, LAMB1,
MELK, COL5A1, ITGBL1, TYROBP, SFN, COL6A3, CBFB, LY96, CENPU, LY6E, COL1A2, PON2, THY1, TFRC, CEACAM5, FN1, CHI3L1, HOXC10, LY75, NID2, RRM2, S100A11, MAFB, PLA2G2A, COL3A1,
PMEPA1, MAGEA12, MAD2L1, NNMT, CCNB1, MAGEA2, KIF4A, SPARC, GPNMB, NT5DC2, VCAN, MAGEA10, CTSB, CSE1L, SOD2, CEACAM7, PYCARD, RFC3, MAGEA9, PSG3, FAP, CD55, CCNE1, LY75-CD302, PSG6,
COL10A1, CXCL1, TPX2, APOE, SERPINH1, APOC1, CXCL10, MSLN, SERPINB5, TNFRSF25, MAGEA4, CDH11, PSG4, LEF1, PSG7, UBD, OLFML2B, CAMK2N1, AURKA, TGFBI, GREM1, CD163, KIF4B, TTK, IGFBP7,
TRIP13, ASPM, VCAM1, TMEM158, C1QB, COL11A1, CALML4, ZYX, THBS2, SERPINE2, SLCO3A1, GJA1, CD9, THBS1, MMP7, NUSAP1, ISG15, LAPTM5, MAGEA1, CEMIP, PRC1, PSG9, ASPN, JPT1, MAGEA9B,
PSG8, CLDN3, SNRPB, TIMP1, SLC52A2, VIL1, E2F3

Gene set: PMC7753234-mmc1.xlsx-Up-regulated-Gene Symbol
Study: PMC7753234
